brexanolone metabolic process (GO:0062173)
Homo sapiens, miEAA, GO Annotations indirect mature

microRNAs (6):
- hsa-miR-124-3p
- hsa-miR-92a-3p
- hsa-miR-34a-5p
- hsa-miR-877-3p
- hsa-miR-320a-3p
- hsa-miR-196b-5p
